Organism: Homo sapiens
Source: DoRothEA
Confidence scale: A (highest, curated) to E (lowest, predicted from motifs or co-expression)

Confidence C, negative mode of regulation (1):
MMP9

Confidence C, positive mode of regulation (50):
EPS8, RND3, PLEC, RBCK1, SEPTIN9, ACTN1, IGF1R, ARID5B, ANXA2, LTBP4, TACC1, SH3BP4, ZFP36L2, CDH1, WFS1, LMNA, ERRFI1, XXYLT1, MACF1, TSPAN14, SH3BP2, MYH9, ASAP1, NOS2, EHD1,
SREBF1, CLIP2, VMP1, LTC4S, WWTR1, AREG, DUSP10, MSI2, TECR, SH3RF1, CTNNBIP1, LHFPL2, NEDD9, FAAP20, ZFP36L1, IRF1, LDLR, LRRFIP1, ETS1, IER5, ETS2, ATF3, ITGB1, DAPK2, PTP4A1

Transcription factor: KLF6 (KLF transcription factor 6)
